cellular response to ammonium ion
Homo sapiens, Gene Ontology annotations

Any process that results in a change in state or activity of a cell (in terms of movement, secretion, enzyme production, gene expression, etc.) as a result of an ammonium stimulus.

Identifier: GO:0071242
Synonyms: cellular response to ammonia
Parent terms: is a response to ammonium ion; is a cellular response to nitrogen compound
Aspect: biological process
Evidence codes: IEA electronic annotation; IMP mutant phenotype

Genes annotated directly (3):
- ASS1 (argininosuccinate synthase 1): involved in, IEA
- KCNC2 (potassium voltage-gated channel subfamily C member 2): involved in, IEA
- CPS1 (carbamoyl-phosphate synthase 1): involved in, IMP (occurs in liver) PMID:21120950
